Organism: Homo sapiens
Source: Enrichr library DSigDB
Set type: genes related to a drug: targets, kinase assay hits, perturbation signatures and literature links
Resource: http://tanlab.ucdenver.edu/DSigDB/DSigDBv1.0/

Genes (36):
ABCB1, ACE, ALDH1A1, ALPL, APEX1, BAZ2B, BLM, CASP6, CBX1, CYP1A2, CYP2C19, CYP2C9, CYP2D6, CYP3A4, EHMT2, ESR2, FEN1, GAPDH, GMNN, HSD17B10, KDM4A, KDM4E, MPHOSPH8, MPI, POLB,
POLI, POLK, PSIP1, RECQL, RGS4, SAE1, TDP1, TRA, UBA2, UBE2I, UHRF1

Gene set: methyldopa BOSS
